# cocaine dependence

Organism: Caenorhabditis elegans
Source: Alliance of Genome Resources disease annotations
Evidence codes: IEA electronic annotation

A drug dependence that is a psychological dependency on the regular use of cocaine.

Associated genes (64):
- acr-8 (AcetylCholine Receptor): implicated via orthology, IEA based on CHRNB3 (Hsa)
- col-104 (Nematode cuticle collagen N-terminal domain-containing protein): implicated via orthology, IEA based on COL21A1 (Hsa)
- daf-4 (Cell surface receptor daf-4;Serine/threonine-protein kinase receptor;receptor protein serine/threonine kinase): implicated via orthology, IEA based on Acvr2a (Rno)
- dagl-2 (sn-1-specific diacylglycerol lipase): marker via orthology, IEA based on Dagla (Rno)
- dop-2 (Dopamine receptor 2): implicated via orthology, IEA based on DRD2 (Hsa), Drd2 (Rno); IEA based on DRD2 (Hsa)
- dop-3 (Dopamine receptor 3): implicated via orthology, IEA based on DRD2 (Hsa)
- egrh-1 (Early growth response factor homolog 1): marker via orthology, IEA based on Egr1 (Rno)
- egrh-2 (C2H2-type domain-containing protein): marker via orthology, IEA based on Egr1 (Rno)
- F56A4.3 (GST N-terminal domain-containing protein): implicated via orthology, IEA based on GSTP1 (Hsa)
- F56A4.4 (GST N-terminal domain-containing protein): implicated via orthology, IEA based on GSTP1 (Hsa)
- faah-1 (Fatty acid amide hydrolase 1): marker via orthology, IEA based on Faah (Rno)
- faah-2 (fatty acid amide hydrolase): marker via orthology, IEA based on Faah (Rno)
- faah-3 (Amidase domain-containing protein): marker via orthology, IEA based on Faah (Rno)
- faah-4 (Monoglyceride lipase faah-4): marker via orthology, IEA based on Faah (Rno)
- faah-5 (Amidase domain-containing protein): marker via orthology, IEA based on Faah (Rno)
- faah-6 (Amidase domain-containing protein): marker via orthology, IEA based on Faah (Rno)
- gbb-1 (G-protein coupled receptors family 3 profile domain-containing protein;Gamma-aminobutyric acid type B receptor subunit 1): implicated via orthology, IEA based on GABBR1 (Hsa)
- gldi-9 (Actin interacting protein 3-like C-terminal domain-containing protein): implicated via orthology, IEA based on Srcin1 (Rno)
- glr-1 (Glutamate receptor 1): implicated via orthology, IEA based on Gria1 (Rno), Gria2 (Rno); IEA based on Gria1 (Rno) | marker via orthology, IEA based on Gria1 (Rno)
- glr-2 (Glutamate receptor 2): implicated via orthology, IEA based on Gria1 (Rno), Gria2 (Rno); IEA based on Gria1 (Rno) | marker via orthology, IEA based on Gria1 (Rno)
- glr-3 (Glutamate receptor ionotropic, kainate glr-3): marker via orthology, IEA based on Gria1 (Rno) | implicated via orthology, IEA based on Gria1 (Rno); IEA based on Gria1 (Rno), Gria2 (Rno)
- glt-1 (Excitatory amino acid transporter): implicated via orthology, IEA based on Slc1a2 (Rno)
- glt-3 (Putative sodium-dependent excitatory amino acid transporter glt-3): implicated via orthology, IEA based on Slc1a2 (Rno)
- glt-5 (Amino acid transporter): implicated via orthology, IEA based on Slc1a2 (Rno)
- glt-6 (Putative sodium-dependent excitatory amino acid transporter glt-6): implicated via orthology, IEA based on Slc1a2 (Rno)
- glt-7 (Amino acid transporter): implicated via orthology, IEA based on Slc1a2 (Rno)
- gst-1 (Glutathione S-transferase P): implicated via orthology, IEA based on GSTP1 (Hsa)
- gst-10 (Glutathione S-transferase P 10;glutathione transferase): implicated via orthology, IEA based on GSTP1 (Hsa)
- gst-23 (Glutathione S-transferase): implicated via orthology, IEA based on GSTP1 (Hsa)
- gst-25 (Glutathione S-transferase): implicated via orthology, IEA based on GSTP1 (Hsa)
- gst-41 (glutathione transferase): implicated via orthology, IEA based on GSTP1 (Hsa)
- lgc-36 (Ligand-Gated ion Channel): marker via orthology, IEA based on Gabra2 (Rno)
- lgc-37 (Ligand-Gated ion Channel): marker via orthology, IEA based on Gabra2 (Rno)
- lgc-6 (Neurotransmitter-gated ion-channel ligand-binding domain-containing protein): implicated via orthology, IEA based on HTR3A (Hsa)
- lgc-7 (Ligand-Gated ion Channel): implicated via orthology, IEA based on HTR3A (Hsa)
- lgc-8 (Ligand-Gated ion Channel): implicated via orthology, IEA based on HTR3A (Hsa)
- lin-42 (PAS domain-containing protein;Period protein homolog lin-42): implicated via orthology, IEA based on PER2 (Hsa)
- mgl-2 (G-protein coupled receptors family 3 profile domain-containing protein): implicated via orthology, IEA based on GRM5 (Hsa); IEA based on Grm5 (Rno)
- mpk-1 (Mitogen-activated protein kinase mpk-1): implicated via orthology, IEA based on Mapk1 (Rno), Mapk3 (Rno)
- nape-1 (N-acyl-phosphatidylethanolamine-hydrolyzing phospholipase D 1): marker via orthology, IEA based on Napepld (Rno)
- nape-2 (N-acyl-phosphatidylethanolamine-hydrolyzing phospholipase D 2): marker via orthology, IEA based on Napepld (Rno)
- nmr-2 (Ionotropic glutamate receptor C-terminal domain-containing protein;PBPe domain-containing protein): marker via orthology, IEA based on Grin2b (Rno)
- npr-24 (G-protein coupled receptors family 1 profile domain-containing protein): implicated via orthology, IEA based on OPRD1 (Hsa), OPRK1 (Hsa); IEA based on Oprl1 (Rno); IEA based on OPRD1 (Hsa) | marker via orthology, IEA based on OPRM1 (Hsa)
- npr-28 (G-protein coupled receptors family 1 profile domain-containing protein): implicated via orthology, IEA based on OPRD1 (Hsa), OPRK1 (Hsa); IEA based on OPRD1 (Hsa) | marker via orthology, IEA based on OPRM1 (Hsa)
- npr-32 (G-protein coupled receptors family 1 profile domain-containing protein): implicated via orthology, IEA based on OPRK1 (Hsa)
- npr-6 (G-protein coupled receptors family 1 profile domain-containing protein): implicated via orthology, IEA based on NPY2R (Hsa)
- nsf-1 (Vesicle-fusing ATPase): implicated via orthology, IEA based on NSF (Hsa)
- ocr-1 (ANK_REP_REGION domain-containing protein;Ion transport domain-containing protein): implicated via orthology, IEA based on Trpv1 (Rno)
- ocr-4 (Ion transport domain-containing protein): implicated via orthology, IEA based on Trpv1 (Rno)
- osm-9 (Ion transport domain-containing protein): implicated via orthology, IEA based on Trpv1 (Rno)
- rabn-5 (FYVE-type domain-containing protein): marker via orthology, IEA based on Rabep2 (Rno)
- rol-1 (Nematode cuticle collagen N-terminal domain-containing protein): implicated via orthology, IEA based on COL21A1 (Hsa)
- ser-1 (G-protein coupled receptors family 1 profile domain-containing protein): implicated via orthology, IEA based on HTR2A (Hsa), Htr2a (Rno), Htr2c (Rno)
- sir-2.1 (NAD-dependent protein deacetylase sir-2.1): marker via orthology, IEA based on Sirt1 (Rno)
- sma-2 (Dwarfin sma-2;MH2 domain-containing protein): implicated via orthology, IEA based on Smad3 (Rno)
- swsn-4 (SWI/SNF chromatin remodeling complex core catalytic subunit swsn-4): implicated via orthology, IEA based on Smarca4 (Rno)
- ten-1 (EGF-like domain-containing protein;Teneurin-1;Tox-GHH domain-containing protein): implicated via orthology, IEA based on TENM3 (Hsa)
- tkr-1 (putative G-protein coupled receptor tkr-1): implicated via orthology, IEA based on TACR3 (Hsa)
- tkr-2 (G-protein coupled receptors family 1 profile domain-containing protein): implicated via orthology, IEA based on TACR3 (Hsa)
- tph-1 (Biopterin-dependent aromatic amino acid hydroxylase family profile domain-containing protein): implicated via orthology, IEA based on TPH2 (Hsa)
- unc-38 (Acetylcholine receptor subunit alpha-type unc-38): implicated via orthology, IEA based on CHRNA3 (Hsa), CHRNB3 (Hsa)
- unc-49 (Gamma-aminobutyric acid receptor subunit beta;Neur_chan_memb domain-containing protein;Neurotransmitter-gated ion-channel ligand-binding domain-containing protein;Neurotransmitter-gated ion-channel transmembrane domain-containing protein;uncharacterized protein): marker via orthology, IEA based on Gabrd (Rno)
- unc-63 (Acetylcholine receptor subunit alpha-type unc-63): implicated via orthology, IEA based on CHRNB3 (Hsa)
- Y45G12C.3 (GST N-terminal domain-containing protein): implicated via orthology, IEA based on GSTP1 (Hsa)

Identifier: DOID:9975
Synonyms: cocaine addiction; cocaine dependences
Parent terms: is a Cocaine-Related Disorders; is a drug dependence
